Organism: Mus musculus
Source: Gene Ontology annotations
Aspect: molecular function
Evidence codes: IBA biological aspect of ancestor; IDA direct assay; IEA electronic annotation; IMP mutant phenotype; ISO sequence orthology; TAS traceable author statement

Genes annotated directly (20):
- Bfsp1 (beaded filament structural protein 1, in lens-CP94): enables, IDA (occurs in lens fiber) PMID:15037121; IEA; IBA
- Bfsp2 (beaded filament structural protein 2, phakinin): enables, IDA PMID:12426373
- Cpox (coproporphyrinogen oxidase): enables, IMP PMID:12470976
- Cryaa (crystallin, alpha A): enables, TAS PMID:12546709; IEA
- Cryab (crystallin, alpha B): enables, TAS PMID:12546709; IEA
- Cryba1 (crystallin, beta A1): enables, TAS PMID:14717595; IBA
- Cryba2 (crystallin, beta A2): enables, TAS PMID:14717595; IBA
- Cryba4 (crystallin, beta A4): enables, IBA; ISO; IEA
- Crybb1 (crystallin, beta B1): enables, IBA; ISO
- Crybb2 (crystallin, beta B2): enables, IDA PMID:3943659; IBA
- Crybb3 (crystallin, beta B3): enables, IBA; ISO; IEA
- Crygb (crystallin, gamma B): enables, IDA PMID:12426373; IBA
- Crygc (crystallin, gamma C): enables, TAS PMID:11773036; IBA
- Crygd (crystallin, gamma D): enables, IDA PMID:17652744; IBA; ISO
- Crygs (crystallin, gamma S): enables, IMP PMID:12079281; IBA
- Hspb2 (heat shock protein family B (small) member 2): enables, IEA
- Hspb6 (heat shock protein family B (small) member 6): enables, IEA
- Lim2 (lens intrinsic membrane protein 2): enables, TAS PMID:9238094; IEA
- Mip (major intrinsic protein of lens fiber): enables, IDA PMID:11773604
- Vim (vimentin): enables, IDA (occurs in lens fiber) PMID:15037121

Genes annotated directly: enables, IBA (5):
Crybg3, Cryga, Cryge, Crygf, Crygn

GO term: structural constituent of eye lens
The action of a molecule that contributes to the structural integrity of the lens of an eye.
Identifier: GO:0005212
Parent terms: is a structural molecule activity
